tRNA transcription by RNA polymerase III
Gallus gallus, Gene Ontology annotations

The synthesis of transfer RNA (tRNA) from a DNA template by RNA polymerase III (Pol III), originating at a Pol III promoter.

Identifier: GO:0042797
Synonyms: tRNA transcription from Pol III promoter; tRNA transcription from RNA polymerase III promoter
Parent terms: is a transcription by RNA polymerase III; is a tRNA transcription
Aspect: biological process
Evidence codes: IBA biological aspect of ancestor; IEA electronic annotation

Genes annotated directly (4):
- POLR3A (RNA polymerase III subunit A): involved in, IBA; IEA
- POLR2L (RNA polymerase II subunit L): involved in, IBA
- POLR2E (RNA polymerase II subunit E): involved in, IBA
- POLR2F (RNA polymerase II subunit F): involved in, IBA
